Equid alphaherpesvirus 1: curated Gene Ontology annotations
Source: UniProt-GOA
Evidence codes: IDA direct assay; IMP mutant phenotype; IPI physical interaction

host cell nucleus (cellular component, GO:0042025)
- ICP0 (E3 ubiquitin-protein ligase ICP0): located in, IDA PMID:12552007

RNA polymerase binding (molecular function, GO:0070063)
- ICP4 (IE): enables, IPI with UniProtKB:P24928 PMID:24418534

TBP-class protein binding (molecular function, GO:0017025)
- ICP4: enables, IPI with UniProtKB:P20226 PMID:24418534

complement binding (molecular function, GO:0001848)
- ORF16 (Ig-like domain-containing protein): enables, IPI with UniProtKB:Q9XS82 PMID:7483825; enables, IPI with UniProtKB:P01024 PMID:7483825

protein binding (molecular function, GO:0005515)
- ICP0: enables, IPI with UniProtKB:P17473 PMID:12552007; enables, IPI with UniProtKB:Q00403 PMID:12552007; enables, IPI with UniProtKB:P20226 PMID:12552007

positive regulation of gene expression (biological process, GO:0010628)
- ICP0: involved in, IMP PMID:12552007

positive regulation of viral transcription (biological process, GO:0050434)
- ICP4: involved in, IDA PMID:24418534
